engulfment of apoptotic cell
Homo sapiens, Harmonizome dataset GO Biological Process Annotations 2023

The removal of the apoptotic cell by phagocytosis, by a neighboring cell or by a phagocyte. (Gene Ontology, GO_0043652)

Link: http://amigo.geneontology.org/amigo/term/GO_0043652
Set type: biological process
Association: gene-biological process associations from curated gene annotations
Measurement: association by literature curation

Genes (11):
ADGRB1, MEGF10, RAC1, RAC3, THBS1, XKR4, XKR5, XKR6, XKR7, XKR8, XKR9
